Relations of Homo sapiens MORC4 in curated interaction databases, through Pathway Commons

MORC4 interacts with AHNAK (IntAct/BioGRID) [PMID 30021884]; AR (IntAct/BioGRID) [PMID 33640491]; BAP1 (BioGRID) [PMID 35446349]; ELK3 (IntAct/BioGRID) [PMID 35140242]; EN1 (IntAct/BioGRID) [PMID 35140242]; ENO1 (BioGRID) [PMID 22658674]; ERG (IntAct/BioGRID) [PMID 35140242]; ETV7 (IntAct/BioGRID) [PMID 35140242]; FAM167A (IntAct/BioGRID) [PMID 28514442, 33961781]; FBXO38 (BioGRID) [PMID 30804394]; FEV (IntAct/BioGRID) [PMID 35140242]; FHL2 (BioGRID) [PMID 33961781]; FOXL1 (IntAct/BioGRID) [PMID 35140242]; FOXQ1 (IntAct/BioGRID) [PMID 35140242]; GATA1 (IntAct/BioGRID) [PMID 35140242]; GATA2 (IntAct/BioGRID) [PMID 35140242]; GATA3 (IntAct/BioGRID) [PMID 35140242]; GCM1 (IntAct/BioGRID) [PMID 35140242]; GEMIN4 (BioGRID) [PMID 21988832]; HDAC1 (BioGRID) [PMID 34709266]; HECW2 (BioGRID) [PMID 24163370]; HIF1AN (IntAct/BioGRID) [PMID 26972000]; HNF1B (IntAct/BioGRID) [PMID 35140242]; KDM1A (BioGRID) [PMID 34709266]; KLF12 (IntAct/BioGRID) [PMID 35140242].
MORC4 interacts with KLF3 (IntAct/BioGRID) [PMID 35140242]; KLF5 (IntAct/BioGRID) [PMID 35140242]; LHX3 (IntAct/BioGRID) [PMID 35140242]; MOV10 (BioGRID) [PMID 22658674]; MYOD1 (IntAct/BioGRID) [PMID 35140242]; NACA (BioGRID) [PMID 24981860]; NFIC (IntAct/BioGRID) [PMID 35140242]; NR3C1 (BioGRID) [PMID 31182584]; NXF1 (BioGRID) [PMID 22658674]; PAX2 (IntAct/BioGRID) [PMID 35140242]; PAX6 (IntAct/BioGRID) [PMID 35140242]; PAX7 (IntAct/BioGRID) [PMID 35140242]; PAX8 (IntAct/BioGRID) [PMID 35140242]; PAX9 (IntAct/BioGRID) [PMID 35140242]; PCGF1 (IntAct/BioGRID) [PMID 27505670, 27705803, 33961781]; PHF21A (BioGRID) [PMID 34709266]; PLEKHA4 (BioGRID) [PMID 31091453]; PNMA2 (BioGRID) [PMID 33961781]; PRC1 (BioGRID) [PMID 31586073]; PRKAA1 (BioGRID) [PMID 21988832]; PRKAA2 (BioGRID) [PMID 24981860]; PRKAG1 (BioGRID) [PMID 24981860]; RCOR1 (BioGRID) [PMID 34709266]; RYBP (IntAct/BioGRID) [PMID 26186194, 28514442, 33961781]; S100B (BioGRID) [PMID 33961781].
MORC4 interacts with SHMT2 (BioGRID) [PMID 22658674]; SKIL (BIND/IntAct/BioGRID/HPRD) [PMID 15231748]; SKP1 (BioGRID) [PMID 33961781]; SMG7 (BioGRID) [PMID 29395067]; SMYD2 (IntAct/BioGRID) [PMID 24981860]; SOX6 (IntAct/BioGRID) [PMID 35140242]; SP7 (IntAct/BioGRID) [PMID 35140242]; SPDYE4 (IntAct) [PMID 35016035]; STAT3 (IntAct/BioGRID) [PMID 21988832]; SUZ12 (BioGRID) [PMID 27634302]; TBR1 (IntAct/BioGRID) [PMID 35140242]; TBXT (IntAct/BioGRID) [PMID 35140242]; TLX3 (IntAct/BioGRID) [PMID 35140242]; WHAMMP3 (BioGRID) [PMID 33961781]; YAF2 (IntAct/BioGRID) [PMID 28514442, 33961781]; ZNG1B (BioGRID) [PMID 24981860].